Organism: Homo sapiens
Source: Harmonizome dataset TISSUES Curated Tissue Protein Expression Evidence Scores
Set type: tissue
Association: protein-tissue associations by integrating evidence from manual literature curation
Measurement: association by literature curation

Genes (344):
AASDH, AASDHPPT, AATF, ABCB7, ADGRE1, AFF4, AHCY, AHSA1, AHSP, ALAS2, ALG5, AMZ2, ANAPC11, ANAPC15, AOAH, APOM, ARF6, ARHGAP25, ARL6IP5, ASF1A, ATP5MF, ATP5MG, ATP5MJ, ATP5PD, ATP6V1G1,
ATRAID, AUP1, BABAM1, BAZ1A, BRF2, BTD, BTK, BZW2, C1GALT1C1, C2orf15, CARD8, CCDC167, CCDC59, CCND3, CCRL2, CCT5, CD300A, CD300LF, CD68, CD84, CDK5RAP1, CFAP263, CHMP4A, CHMP5, CIAO2B,
CKLF, CLDND1, CLEC7A, CNIH1, CNIH4, CNOT2, CNPY3, COA3, COPZ1, COQ9, COX16, CTBP2, CTDSPL2, CXXC5, CYLD, CYP27A1, DAPP1, DCAF13, DCPS, DDAH2, DDOST, DDX27, DNAJC8, DPH5, DYNLRB1,
E2F6, EEF1E1, EIF3K, EIF3L, EIF4E2, EIF6, ELP5, EMC4, ENO1, ERG28, EVI2B, FARS2, FARSB, FGF5, FLOT1, FLVCR2, FMC1, FOXP1, FUCA1, FUT7, FXYD5, FYB1, FZD5, GATB, GCDH,
GFI1B, GINS2, GMFG, GNG5, GOLGA7, GOSR1, GPHRA, GPHRB, GPSM3, GSKIP, GSTK1, HACD3, HACL1, HAVCR2, HBA1, HBA2, HIGD1A, HIKESHI, HRH4, HUWE1, HYPK, IFT25, IL12RB1, IMPA1, ING3,
INIP, IPO9, ITM2A, JKAMP, JTB, KLF12, KLHDC3, LAMTOR2, LAT2, LIPA, LTAP1, LTN1, LUC7L2, LYPLA1, MACROH2A1, MAGOH, MARCHF2, MED11, MED4, METTL2A, MKRN2, MMADHC, MMP9, MORF4, MPC1,
MPDU1, MRPL18, MRPL22, MRPL27, MRPL32, MRPL33, MRPL37, MRPL38, MRPL42, MRPL48, MRPL51, MRPS17, MRPS18B, MRPS23, MRPS24, MRPS28, MRPS7, MS4A7, MSRB1, MTCH2, MTERF4, MTFP1, MTM1, MTRES1, MYD88,
MYL9, NACA, NACA3P, NCF2, NDUFA2, NDUFA3, NDUFA7, NDUFAF4, NDUFB1, NDUFB10, NDUFB2, NDUFB6, NDUFB8, NDUFB9, NDUFC1, NDUFC2, NDUFS5, NELFCD, NHP2, NIP7, NIPSNAP3A, NLRP3, NOP16, NOP58, NSFL1C,
NSMCE1, NT5C3A, NUCB1, NUDT5, ORMDL1, ORMDL2, OSER1, OSTC, OSTM1, OTUB1, P2RX7, PAIP2, PARP9, PDZD11, PFDN2, PGD, PGS1, PIGP, PIGY, PLA2G2D, PMPCB, PNISR, PNRC2, POLR1C, POMP,
POP5, PPA2, PPBP, PPHLN1, PPIF, PPP1R15A, PRKAA1, PRKD2, PRPF40A, PSMA7, PSMC4, PTAFR, PTPN6, RAB23, RABGAP1, RAN, RANGRF, RARG, RBM22, RBM8A, RCL1, RFXANK, RNF181, RPL26L1, RPL36,
RPRD2, RRP36, RTCB, RTN4, SAE1, SARAF, SARNP, SCAMP1, SCFD1, SCIMP, SDCCAG8, SDR42E1, SEC22B, SEC61G, SELENOK, SERF2, SETD2, SF3A2, SIGLEC15, SIRPB2, SLC2A5, SLC60A2, SLC7A7, SLMAP, SMC3,
SMIM24, SON, SPAG7, SPCS1, SPRY4, SRRM2, SSU72, STAC, STOML2, STX5, STXBP6, SUCNR1, SUPV3L1, SWAP70, TBC1D7, TBCA, TBCK, TECR, TESPA1, TFIP11, THYN1, TIMM17B, TIMM21, TMEM106A, TMEM138,
TMEM14C, TMEM216, TMEM230, TMEM258, TMEM59, TMEM69, TMEM9, TRAPPC2L, TRAPPC4, TRAPPC6A, TRAT1, TRIAP1, TRMO, TRMT112, TRNT1, TYROBP, UBE2E3, UBE2J1, UFC1, UNC50, UQCR10, USP39, UXT, VAMP5, VDAC3,
VNN1, VOPP1, VPS26A, VPS4B, VTA1, ZC3H15, ZC3H7A, ZC3HC1, ZCCHC17, ZCCHC7, ZDHHC17, ZMYM5, ZNF254, ZNF326, ZNF385A, ZNF571, ZNF581, ZNF706, ZNF713

Gene list: umbilical artery
Either of a pair of arteries that arise from the hypogastric arteries of the mammalian fetus and pass through the umbilical cord to the placenta to which they carry the deoxygenated blood from the fetus. (BRENDA Tissue and Enzyme Source Ontology, BTO_0000841)
